# PMC7726878 F1

Organism: Homo sapiens
Source: Enrichr library PFOCR Pathways 2023
Set type: genes read from a pathway figure of a published paper
Resource: https://pfocr.wikipathways.org/

Genes (13):
IRF7 TLR2 EGFR TLR1 TRAF3 TLR9 TAB2 TRAF6 TLR3 MYD88 TLR4 TLR6 IRF3

Study: PMC7726878
